Organism: Canis lupus familiaris
Source: Gene Ontology annotations
Aspect: molecular function
Evidence codes: IBA biological aspect of ancestor; IEA electronic annotation

Genes annotated directly (1):
- OGA (O-GlcNAcase): enables, IEA; IBA

GO term: [protein]-3-O-(N-acetyl-D-glucosaminyl)-L-serine/L-threonine O-N-acetyl-alpha-D-glucosaminase activity
Catalysis of the reaction: 3-O-(N-acetyl-beta-D-glucosaminyl)-L-seryl/L-threonyl-[protein] + H2O = L-seryl//L-threonyl-[protein] + N-acetyl-D-glucosamine.
Identifier: GO:0102571
Parent terms: is a hydrolase activity, hydrolyzing O-glycosyl compounds; is a catalytic activity, acting on a protein
